Gene list: PC(14:1(9Z)/20:3(8Z,11Z,14Z))
Species: Homo sapiens
Database: Harmonizome dataset HMDB Metabolites of Enzymes
Link: http://www.hmdb.ca/metabolites/HMDB07915
Set type: metabolite
Association: protein-metabolite associations by manual literature curation
Measurement: association by literature curation

Genes (77):
- LRAT (lecithin retinol acyltransferase)
- PITPNM1 (phosphatidylinositol transfer protein membrane associated 1)
- ATP8B3 (ATPase phospholipid transporting 8B3)
- LPCAT2 (lysophosphatidylcholine acyltransferase 2)
- PTDSS1 (phosphatidylserine synthase 1)
- PLA2G5 (phospholipase A2 group V)
- PEMT (phosphatidylethanolamine N-methyltransferase)
- PLA2G3 (phospholipase A2 group III)
- PLA2G4B (phospholipase A2 group IVB)
- PITPNM2 (phosphatidylinositol transfer protein membrane associated 2)
- PLA2G12A (phospholipase A2 group XIIA)
- ATP8A2 (ATPase phospholipid transporting 8A2)
- PLA2G2A (phospholipase A2 group IIA)
- ATP11C (ATPase phospholipid transporting 11C (ATP11C blood group))
- PLSCR1 (phospholipid scramblase 1)
- ATP8B1 (ATPase phospholipid transporting 8B1)
- ATP8B4 (ATPase phospholipid transporting 8B4 (putative))
- LPCAT3 (lysophosphatidylcholine acyltransferase 3)
- PLA2G15 (phospholipase A2 group XV)
- PCTP (phosphatidylcholine transfer protein)
- LYPLA1 (lysophospholipase 1)
- PLD1 (phospholipase D1)
- PLA2G2E (phospholipase A2 group IIE)
- PLD3 (phospholipase D family member 3)
- PLD6 (phospholipase D family member 6)
- PLA2G4D (phospholipase A2 group IVD)
- MOGAT2 (monoacylglycerol O-acyltransferase 2)
- PLSCR4 (phospholipid scramblase 4)
- ATP8B2 (ATPase phospholipid transporting 8B2)
- ATP9A (ATPase phospholipid transporting 9A)
- CHKA (choline kinase alpha)
- PLB1 (phospholipase B1)
- PLA2G10 (phospholipase A2 group X)
- CHPT1 (choline phosphotransferase 1)
- PLSCR3 (phospholipid scramblase 3)
- ATP10D (ATPase phospholipid transporting 10D (putative))
- ATP11A (ATPase phospholipid transporting 11A)
- SGMS1 (sphingomyelin synthase 1)
- PITPNA (phosphatidylinositol transfer protein alpha)
- PLA2G1B (phospholipase A2 group IB)
- PCYT1A (phosphate cytidylyltransferase 1A, choline)
- PLA2G4F (phospholipase A2 group IVF)
- ATP10A (ATPase phospholipid transporting 10A (putative))
- PLSCR2 (phospholipid scramblase 2)
- PLA2G2F (phospholipase A2 group IIF)
- PLA2G4E (phospholipase A2 group IVE)
- SGMS2 (sphingomyelin synthase 2)
- LPCAT1 (lysophosphatidylcholine acyltransferase 1)
- ATP10B (ATPase phospholipid transporting 10B (putative))
- APOA5 (apolipoprotein A5)
- PNPLA6 (patatin like domain 6, lysophospholipase)
- PLD2 (phospholipase D2)
- ARFGAP1 (ARF GTPase activating protein 1)
- PEBP1 (phosphatidylethanolamine binding protein 1)
- PLA2G2D (phospholipase A2 group IID)
- PLCD3 (phospholipase C delta 3)
- ATP11B (ATPase phospholipid transporting 11B (putative))
- SCGB1A1 (secretoglobin family 1A member 1)
- PCYT1B (phosphate cytidylyltransferase 1B, choline)
- BDH1 (3-hydroxybutyrate dehydrogenase 1)
- PLA2G12B (phospholipase A2 group XIIB)
- PLA2G2C (phospholipase A2 group IIC)
- PEBP4 (phosphatidylethanolamine binding protein 4)
- LCAT (lecithin-cholesterol acyltransferase)
- PLA2G4C (phospholipase A2 group IVC)
- ABCB4 (ATP binding cassette subfamily B member 4)
- CLC (Charcot-Leyden crystal galectin)
- PLTP (phospholipid transfer protein)
- CEPT1 (choline/ethanolamine phosphotransferase 1)
- PLA2G6 (phospholipase A2 group VI)
- PLSCR5 (phospholipid scramblase family member 5)
- PITPNM3 (PITPNM family member 3)
- LYPLA2 (lysophospholipase 2)
- PITPNB (phosphatidylinositol transfer protein beta)
- ATP8A1 (ATPase phospholipid transporting 8A1)
- PLA2G4A (phospholipase A2 group IVA)
- PLD4 (phospholipase D family member 4)
